Organism: Danio rerio
Source: Gene Ontology annotations
Aspect: biological process
Evidence codes: IEA electronic annotation

Genes annotated directly (1):
- slc35d1b (solute carrier family 35 member D1b): involved in, IEA

GO term: UDP-glucuronate transmembrane transport
The directed movement of UDP-glucuronic acid into, out of or within a cell, or between cells, by means of some agent such as a transporter or pore. UDP-glucuronic acid is a substance composed of glucuronic acid in glycosidic linkage with uridine diphosphate.
Identifier: GO:0015787
Synonyms: UDP-glucuronic acid transmembrane transport
Parent terms: is a pyrimidine nucleotide-sugar transmembrane transport; is a carboxylic acid transmembrane transport
